serine/threonine protein kinase complex
Rattus norvegicus, Gene Ontology annotations

A protein complex which is capable of protein serine/threonine kinase activity.

Identifier: GO:1902554
Parent terms: is a protein kinase complex
Child terms with annotated genes: cyclin-dependent protein kinase holoenzyme complex (67); cAMP-dependent protein kinase complex (8); protein kinase CK2 complex (3); phosphorylase kinase complex (6); IkappaB kinase complex (6); protein kinase 5 complex (3); Dbf4-dependent protein kinase complex (2); carboxy-terminal domain protein kinase complex (20); activin receptor complex (7); transforming growth factor beta ligand-receptor complex (4); DNA-dependent protein kinase complex (5); PAR polarity complex (3); Atg1/ULK1 kinase complex (8); DAPK1-calmodulin complex (1)
Aspect: cellular component
Evidence codes: IBA biological aspect of ancestor; IEA electronic annotation; ISO sequence orthology

Genes annotated directly (2):
- Strada (STE20 related adaptor alpha): part of, IBA; ISO
- Stradb (STE20 related adaptor beta): part of, IBA

Genes annotated directly: part of, IEA; ISO (7):
Amh, Amhr2, Kras, Map3k7, Smg8, Tab1, Tab2

Genes annotated directly: part of, ISO (6):
- Cab39 (calcium binding protein 39)
- Raf1 (Raf-1 proto-oncogene, serine/threonine kinase)
- Smg1 (SMG1, nonsense mediated mRNA decay associated PI3K related kinase)
- Smg9 (SMG9 nonsense mediated mRNA decay factor)
- Stk11 (serine/threonine kinase 11)
- Tab3 (TGF-beta activated kinase 1 (MAP3K7) binding protein 3)

Further genes annotated to more specific terms (119):
AABR07037995.1, Acvr1, Acvr1b, Acvr1c, Acvr2a, Acvr2b, Akap14, Atg101, Atg13, Bccip, Brd4, C9orf72, Ccna1, Ccna2, Ccnb1, Ccnb2, Ccnb3, Ccnc, Ccnd1, Ccnd2, Ccnd3, Ccne1, Ccne2, Ccnf, Ccng1,
Ccnh, Ccni, Ccnjl, Ccnk, Ccnl1, Ccnl2, Ccno, Ccnq, Ccnt1, Ccnt2, Ccny, Cdc7, Cdk1, Cdk10, Cdk11b, Cdk11bl1, Cdk12, Cdk13, Cdk14, Cdk15, Cdk16, Cdk17, Cdk18, Cdk19, Cdk2,
Cdk4, Cdk5, Cdk5r1, Cdk5r2, Cdk6, Cdk7, Cdk8, Cdk9, Cdkn1a, Cdkn2d, Chuk, Cks1l, Cks2l1, Cnppd1, Csnk2a1, Csnk2a2, Csnk2b, Dapk1, Dbf4, Erc1, Ercc2, Ercc3, Gtf2f2, Gtf2h1, Gtf2h2,
Gtf2h3, Gtf2h4, Gtf2h5, Ikbkb, Ikbkg, LOC120102505, LOC120103497, Med12, Med13, Mnat1, Pard3, Pard6a, Pcna, Phka1, Phka2, Phkb, Phkg1, Phkg2, Prkab2, Prkaca, Prkacb, Prkar1a, Prkar1b, Prkar2a, Prkar2b,
Prkci, Prkdc, Pycard, Rb1, Rb1cc1, Sesn2, Smcr8, Snw1, Tbc1d5, Tgfb1, Tgfb3, Tgfbr1, Tgfbr2, Trim40, Ulk1, Uvrag, Xrcc5, Xrcc6, Zbtb7a
